Organism: Mus musculus
Source: MSigDB 2026.2.Mm, Mammalian Phenotype Ontology

Members (617):
2010003K11Rik, 4931414P19Rik, a, Abcg2, Abhd15, Abhd6, Acacb, Acad12, Acd, Ace2, Acsbg1, Acvrl1, Adamts15, Adcy9, Adcyap1, Adcyap1r1, Adgrb1, Adgrl3, Adipoq, Adipor1, Adipor2, Adra1b, Adra2a, Adrm1, Afp,
Agpat1, Agpat2, Agrp, Agt, Agtr2, Agtrap, Ahcyl1, Aida, Akr1b7, Akr1c18, Akt1, Akt2, Aldh7a1, Alg2, Alkal2, Alkbh7, Alms1, Alox5, Alx3, Angptl6, Ank1, Ankhd1, Ankrd10, Ankrd26, Anxa1,
Apba2, Apmap, Apoc3, Apoe, Appl1, Aqp7, Ar, Arfgef3, Arhgef10, Arid3a, Armc5, Arnt2, Arv1, Asf1a, Atf4, Atp1a1, Atp4a, Atp4b, Atxn2, Avpr1b, Bad, Baiap2l1, Bbs1, Bbs10, Bbs12,
Bbs2, Bbs4, Bcar3, Bcl2l2, Bdnf, Bmal1, Bmyc, Bnc1, Bnip3, Bpgm, Braf, Brd2, Brs3, Bscl2, Bsnd, C1qtnf1, C1qtnf9, C2cd5, C5ar2, Cacna1a, Cacna1c, Cacna1f, Camsap3, Cartpt, Casp4,
Casr, Cav1, Cavin1, Cbs, Ccar2, Ccdc80, Ccdc92, Cckbr, Ccl2, Ccpg1, Cd248, Cd36, Cdc73, Cdh13, Cdk5r1, Cdkal1, Cdkn2d, Ceacam2, Cebpb, Celf4, Ces1g, Ces2a, Chga, Chst10, Chst8,
Ciart, Cideb, Clcn2, Clcn7, Cldn16, Cldn7, Clic5, Clock, Cmklr2, Cmya5, Cnr1, Cog3, Col1a1, Cort, Cpe, Cpeb2, Cpeb3, Cpt1c, Crebbp, Crtc1, Crybb2, Csf2, Csnk1g2, Ctf1, Cul3,
Cxcr1, Cyp11a1, Cyp11b1, Cyp11b2, Cyp19a1, Cyp27b1, Dbh, Dcx, Ddx42, Dhcr7, Dhh, Dhtkd1, Dhx33, Dio1, Dio2, Dio3, Dkk3, Dlg4, Dmd, Dmp1, Dnajb9, Dnajc3, Dnajc5g, Dok1, Dpp4,
Drd2, Drd3, Duox2, Dusp3, Edn2, Eepd1, Ehmt2, Eif2d, Elk1, En2, Enho, Epas1, Esr1, Esr2, Exosc8, Faap100, Fabp2, Fam3b, Fancf, Fancl, Farsa, Fbf1, Ffar2, Ffar3, Ffar4,
Fgf21, Fkbp4, Foxa1, Foxe1, Foxk2, Foxo1, Foxo3, Foxp2, Fshb, Fshr, Fstl3, Fto, Fyn, G6pc3, Gabbr1, Gast, Gcgr, Gck, Gckr, Gdf9, Ggt1, Gh, Ghr, Ghrhr, Ghrl,
Glis3, Gls2, Glt8d2, Gm26330, Gnao1, Gnas, Gng7, Gnrh1, Gnrhr, Gpbar1, Gpd2, Gpr101, Gpr26, Gpr3, Gpr45, Gpr61, Gpr88, Gprc6a, Grid2, Grn, Gstm1, Gt(ROSA)26Sor, Gtf2ird1, Gucy2c, Guf1,
Gulp1, Hadh, Hadha, Hdc, Helz2, Herc1, Hint2, Hmgn3, Hnf1a, Hoxa5, Hpgd, Hras, Hrh1, Hrh2, Hrh3, Hsd11b1, Hsd17b1, Hsd17b3, Htr1a, Htr2c, Iapp, Ide, Igf1, Igfbp3, Ikbke,
Il11, Il1r1, Il6st, Inha, Inhba, Inhbb, Insr, Ipo7, Irs1, Irs2, Itprid2, Jmjd7, Kbtbd2, Kcnb1, Kcne1, Kcne2, Kcne3, Kcnh6, Kcnj11, Kcnj6, Kcnk3, Kcnq1, Kdm3a, Kdm5c, Khk,
Kit, Kl, Klf15, Klhl3, Kmt2b, Kmt2e, Lama2, Larp4b, Lcmt1, Lcn2, Ldlr, Ldoc1, Leap2, Lep, Lepr, Lgals12, Lgals3, Lhcgr, Lhx9, Lif, Lipa, Lipe, Lmna, Lmod3, Lnpep,
Lpin1, Lrp2, Lrp5, Lrp6, Lrtm2, Lztfl1, Maged1, Maoa, Mapk13, Mark2, Mark3, Mboat4, Mc2r, Mc3r, Mc4r, Mchr1, Mcoln1, Men1, Mex3c, Mgp, Mir184, Mir375, Mir505, Mkks, Mkrn3,
Mlec, Mlxipl, Mpst, Mrap, Mrap2, Mrc1, Mss51, mt-Tl1, Nacad, Ncoa1, Ncoa2, Ncoa3, Ncor2, Ndufb9, Nedd4l, Neil1, Ninj2, Nkx2-1, Nlgn2, Nmu, Nnat, Nos1, Nos2, Nos3, Npbwr1,
Npc1, Npffr1, Npffr2, Nppa, Npr1, Npy1r, Npy2r, Npy5r, Npy6r, Nqo1, Nr0b2, Nr1h3, Nr3c1, Nr3c2, Ntrk2, Nucks1, Nudcd3, Nupr1, Oca2, Olfm1, Oma1, Oprm1, Or12d17, Osmr, Otp,
Otud3, Pah, Palb2, Pappa, Pax8, Pcbd1, Pcmt1, Pcsk1, Pcsk2, Pcyt1b, Pdc, Pde3b, Pde8b, Pdk4, Pdpk1, Pdyn, Pdzd2, Pepd, Pgr, Phex, Phpt1, Pias2, Pik3c2a, Pik3c2g, Pik3ca,
Pik3cb, Pik3r1, Pitpna, Pla2g10, Plaat1, Plaat3, Plat, Plekhn1, Plet1, Plin1, Plk4, Plscr3, Pnmt, Pnpla2, Pold3, Pomc, Por, Ppa1, Ppara, Pparg, Ppp1r3c, Ppp2r2a, Ppy, Prdx3, Prdx5,
Prep, Prkaa1, Prkab1, Prkab2, Prkar1a, Prkd1, Prl3c1, Prlh, Prlhr, Prlr, Prop1, Prox1, Prxl2a, Psen1, Psg27, Ptcd1, Ptdss2, Ptgs1, Ptgs2, Pvr, Pyy, Rabl2, Rai1, Ralgapa1, Rbmx,
Ren1, Rims2, Rln3, Rora, Rps6ka3, Runx2, Samd1, Sat1, Scg5, Scnn1b, Sec61a1, Sec61b, Selenbp1, Selenom, Selenov, Serpina12, Serpina6, Sertad2, Sfxn3, Sgce, Sgk1, Siglec15, Sik1, Sik2, Sik3,
Sim1, Sirt1, Sirt3, Six5, Skida1, Slc12a1, Slc16a2, Slc17a3, Slc18a3, Slc24a3, Slc25a4, Slc26a3, Slc26a7, Slc27a5, Slc2a2, Slc2a4, Slc2a8, Slc30a10, Slc39a8, Slc4a4, Slc4a5, Slc5a10, Slc5a5, Slc6a2, Slc6a3,
Slc6a4, Slc6a8, Slc9a3, Smpd3, Snap25, Snx10, Socs2, Sphkap, Spryd3, Sqstm1, Sst, Sstr2, Sstr5, Star, Stat5b, Steap4, Stim1, Stk39, Stoml2, Strn, Stx1a, Stx4a, Sult1e1, Taar1, Taf4b,
Tafa1, Tbc1d1, Tbl1xr1, Tcf20, Tdo2, Terf2ip, Tfap2b, Tg, Tgfb1, Tgfbr3l, Th, Thra, Thrb, Timp1, Tlr2, Tlr4, Tlr5, Tmco1, Tmem163, Tmem174, Tmem35a, Tmem64, Tnf, Tnfaip3, Tnks,
Tpo, Traf3, Trappc10, Trappc9, Trarg1, Trh, Trhr, Trim37, Trp53inp1, Trpc4ap, Tsc22d3, Tshr, Tub, Txndc5, Tyk2, Ubb, Ube3a, Ucn, Ucn2, Ucp1, Usp1, Usp26, Utp14b, Vav2, Vav3,
Vdr, Vgf, Vipr2, Wdfy2, Wdr13, Wdr37, Wdtc1, Wfs1, Whrn, Wrn, Xpa, Zbtb16, Zbtb20, Zeb1, Zglp1, Zmpste24, Zmynd11

Set: MP_INCREASED_HORMONE_LEVEL
elevation in the tissue or circulating concentration of any substance, usually a peptide or steroid, that has a specific metabolic regulatory effect on the activity or behavior of cells expressing a receptor for the hormone
Exact source: MP:0014454
